indicative
Homo sapiens, Harmonizome dataset GeneRIF Biological Term Annotations

Set type: biological term
Association: gene-biological term associations from literature-supported statements describing functions of genes
Measurement: association by literature curation

Genes (165):
ABCC5, ACTG1, ADIPOQ, ADIPOR1, AGR2, AKT1, ALDH1B1, ALDH1L1, AMACR, AMH, APEX1, APOB, APOE, APP, APTX, AR, ARX, ATP1B1, BIRC5, BRAF, BRCA1, BRCA2, C4B, CASP2, CASP5,
CCL18, CCL2, CCL5, CCN6, CCNA2, CD1D, CD2, CD40, CDC73, CDH1, CDKN1A, CFH, CFTR, CGA, CHAT, CHUK, CNR1, COL18A1, CR2, CRHR2, CTAG1B, CTNNA1, CTNNB1, CXCL10, CXCL13,
CYBA, CYP19A1, DEPTOR, DSG3, DYSF, EBF1, EDN1, EGFR, EIF6, ERN1, ESR1, F2, F7, FAS, FBN1, FCGR1BP, FIP1L1, FKTN, GALNT3, GLI1, GP1BA, GSTA4, GSTT1, HLA-DQB1, HLA-DRB1,
HMOX1, IFNG, IGF1, IL10, IL2, IL2RA, IL4, IL6, INPP4B, INSL3, IRF5, ITGA2B, JUP, KDR, KIT, KRAS, LCN2, LDLR, LEP, LGALS3, MAP3K5, MATN1, MET, MIR146A, MMP1,
MMP7, MMP9, MSI1, MTOR, MUC1, MUC16, NCAM1, NEWENTRY, NIPAL4, NOS1, NOTCH1, NREP, NTHL1, OGG1, P2RX7, PARP1, PCDH15, PDCD1, PDGFRA, PEMT, PIK3CA, PPP5C, PRDX4, PRNP, PROM1,
PROS1, PTGS2, RB1, RIPK1, RPE65, RUNX1, S100A4, SELE, SELL, SELP, SFTPD, SGK3, SIRT2, SORL1, SP3, STAT3, TAGLN, TAS2R38, TBP, TFF1, TFF3, TGFB1, TIMP1, TLR2, TLR4,
TLR9, TMEM45A, TNF, TNFRSF11B, TNFRSF9, TNFSF11, TNFSF9, TP53, TRPV1, TTN, UCN, VEGFA, VEGFC, WT1, XRCC3
